Organism: Homo sapiens
Source: Harmonizome dataset Klijn et al., Nat. Biotechnol., 2015 Cell Line Gene Expression Profiles
Set type: cell line
Association: gene-cell line associations by differential expression of gene across cell lines
Measurement: gene expression by RNA-seq

High expression (467):
SLC7A11-AS1, RNF216, SLC7A11, HJURP, HHIPL2, LITATS1, RMRP, ZNF112, NUFIP2, CAPN12, CDCA8, GLIS3, ZNF574, COL7A1, MATCAP2, ANKLE2, OTUD4, MAP3K14, RPPH1, CCDC97, WDR62, NUMBL, FBXO30, WDR5, ZNRF2P1,
UNKL, ZNF45, DDX31, C19orf47, ACTN4, DNAAF5, TRIM16L, B9D2, DCUN1D4, MRPL14, USP40, HNRNPUL1, ZNF283, HDAC4, BAG2, MAP3K14-AS1, GTF3C4, RAB3B, PALLD, RNU2-2, RNU2-1, XRCC1, H3C2, TOMM40, SUPT5H,
ZNF234, PAWR, RN7SK, RASGRF2, DMAC2, CCDC7, CAMKK1, KCTD15, NUP153, NELFB, TMEM165, ERAL1, CAP2, TRAF2, AIMP2, KIRREL3, LINC02901, SNIP1, COL5A1, DPY19L1, MAP7D1, NCF2, AMZ1, SYT15, IL20RB,
ZNF155, ANLN, EXO5, PGBD1, LIN37, GSK3A, FKBP15, SAMD4B, DGKD, IL11, AKT2, PTGR1, FBXL18, L3HYPDH, NLN, DHX37, RNA28S5, FOXP1, TLK1, ARHGEF1, MELK, H2AC12, COL4A2, CLOCK, MSANTD3,
GCLC, NAMPT, LINC00997, DBF4B, ZNF284, PAF1, HYCC1, BIRC2, SHB, SCN1B, NEIL3, CCDC93, EMILIN2, UGDH, SF3A1, EPB41L2, MTF1, ECPAS, EGLN2, USP22, SLC3A2, MYLK4, SCARNA10, TNFAIP1, NQO2,
RLF, SIK2, RBM42, H1-4, SYTL3, ZNF221, VAV2, LINC00662, PHACTR4, DST, MT1F, AGPS, MYH9, TRIM16, PDCD5, TP53I3, KMT2B, ATXN1, CUTC, GNL2, CLTCL1, COL1A1, CUEDC1, MYBL1, IRGQ,
MACF1, CCDC157, SPDL1, REXO4, NKD1, GCLM, EIF3B, GPATCH1, MAFG, ZSCAN26, PSMD1, EPHB2, MT1X, SMG9, SF3A3, ZNF225, PTPRK, MTCL1, TMEM11, H4C3, RAB42, CSTF3, POP1, MEGF6, PGM2L1,
PACS1, PRR5L, EBNA1BP2, TRAF1, SLC6A6, MALT1, LOC100129033, NAV3, CRISPLD2, H2AC11, PPME1, DIXDC1, ARHGEF10, TMEM245, BOP1, BYSL, PROSER3, IQGAP3, CIC, LOC100133286, CIZ1, PHF19, RPP40, TSC1, NSMF,
EIF4E2, RAB4B-EGLN2, LTBP2, CAP1, ARL4A, ENTR1, PPIF, TGFBI, WDR46, KIF24, PHLDB1, PTPRJ, CSPP1, JADE1, HAUS6, TDP2, FSTL3, TSHZ1, ANKS3, NKX3-1, ANAPC2, URI1, GEMIN7, JAKMIP3, CDC5L,
PLGRKT, PRIM2, PPRC1, CAMSAP1, GARRE1, ATG16L1, TRIO, GRAMD1A, KIFC1, CLASRP, SRF, MTAP, PKN3, INPP5E, SYNJ2, RRP36, LHB, GTF3C5, FOXJ3, LOC100506235, SACS, KIF18A, ZNF526, ABCF1, KIF18B,
STK17A, SNAPC4, LIMS2, PTK7, LOC399900, HAUS5, CBR1, UTP11, ABL1, SLC2A1-DT, SLC7A5, QSOX2, RARB, RELB, DPH7, ME1, TM4SF19, ARRDC1-AS1, PLCB4, DNM1, RXRB, LMNB2, ZBTB2, SERPINE1, NOTUM,
BMAL1, FHL3, SRXN1, H2BC11, NEK1, PDCL, TRIP12, SARS2, GPI, UQCRFS1, DHX16, PHF12, UBAP1, EZR, RABEPK, TIMM50, SP140L, SCLT1, JCAD, CEP89, BMAL2, MAD1L1, FERMT2, CTPS1, SLC2A1,
WNT5B, TAGLN, GOPC, ZNF226, NUP214, CLPTM1, FOXP4, CNN1, ARHGAP10, EIF3C, CREB5, MDC1, ATP9B, COL18A1, SCARNA2, SFMBT1, PPIE, AXL, STK25, SLC25A37, HMOX1, SLFNL1-AS1, PAPPA, GMNN, NOL7,
HCN2, ALPK3, TBXAS1, ABCC2, EHMT1, TSKU, CXXC5, BRD4, MICAL2, BMP1, COL6A1, RIN2, MKI67, TRAF3, DNAH17, TAP2, ELFN2, MAP3K10, CCND3, TALDO1, SCUBE3, LOC100268168, NFKBIB, CD2AP, LPCAT2,
FMNL1, TM4SF19-DYNLT2B, NDOR1, BRAT1, CARD9, MID1, ZNF223, COL6A2, ABTB2, C9orf40, PDPR, TGFB2, UBAP2, MRTFA, GLS, LACTB, NTMT1, TMEM39B, RAB23, POP4, LOC100506922, TMEM250, FLNA, TNPO1, DYNC2H1,
GGN, ULK1, NFKBIE, ZNF222, BOK, TXN, ARL4C, SH3BP4, EFR3A, MIR4641, KIF20B, BICD2, SNORA73A, TMEM63B, OSGIN1, RAPGEF2, SIM2, VCL, PFKP, MRPS12, PTCHD3P1, TNRC18, MOK, KLHL31, PMEPA1,
AZIN2, EP400, OBSCN, UBA2, PAX6, SNORA73B, MPP3, CABYR, GPR156, B4GALT1, ZNF302, RRP12, GRB10, MAP4, MT1E, ABCE1, DNLZ, H2AC17, VKORC1L1, GPR68, CACNA1G, MED22, ZMIZ2, PGD, LDHC,
QTGAL, DAGLB, FOXK1, RFLNB, TUBA4A, SMC2, NXPE3, NUP188, DAXX, ERC1, UBE2H, MEGF8, RNF20, POLR1E, HHAT, KCTD1, SCMH1, PSMG4, DHX29, GLA, NUAK1, CCDC77, AMIGO2, CD82, FMNL3,
MGAT5B, FANCG, MSANTD3-TMEFF1, AIRIM, EFTUD2, ERMAP, SNORA53, RUNX2, GPC1, PODXL, PALM2AKAP2, ANKRD27, NKD2, ORC1, TGFB1I1, NACC2, H2BC17

Low expression (684):
FBXO24, MAZ, SNORA71E, LINC01144, ASIP, FUT2BP, GMPR2, MTHFR, KCTD6, ANP32AP1, PCOLCE-AS1, H4C5, HEXA-AS1, PHKA2-AS1, ATRAID, NLRC4, EPOR, LEO1, CABLES2, DYNLRB1, ZNF154, KCNE2, MYH7B, PAPSS1, ACP4,
LSM14B, LOC283788, RTBDN, SLC24A1, PHKA2, PDRG1, HADH, TM2D1, SYCP2, CCDC87, UPRT, HYKK, PPA2, COX5A, GRID2IP, TTLL13, PFKFB1, GTPBP6, GDPGP1, LOC100507291, ENTPD5, GYS1, SDHAP1, ADAMTS4, GCGR,
TBX10, VRK3, NORAD, TMEM183BP, SNAI3, LOC729162, NDUFAF1, OSBPL2, MIR3620, MALINC1, PSTPIP1, TEX2, OST4, EFCAB11, ARHGAP30, MYBPC2, ATG9B, TBC1D10C, SENP8, ALG1L2, CDIPTOSP, TLE6, NHLRC4, MANBA, MOCS3,
PREB, IVD, ATP6AP1L, DNAJC27-AS1, LOC338667, NAPA-AS1, FAM217B, PYCR2, CBLN3, ZFR2, INTS14, SEMA4F, ITGAL, STK11, LAMB2P1, TRIM69, CSTF1, THAP9, GNG10, RMND5B, GET1, TSPAN33, VWA8, TMEM134, PIGU,
TAF1B, PELI3, TMEM205, HS1BP3, ADCK2, KLHL3, SF3B6, SLMO2-ATP5E, JPH4, TMEM128, COL2A1, SWSAP1, LINC00663, ROMO1, IFT52, GATD3, LINC01560, SNRPD2, FBXL9P, EIF3IP1, NLRP9, NDUFA3, ANP32CP, SEC11C, LENG1,
CALM3, NODAL, GRK6, ADIPOR1, RNF187, TAF4, ACSS2, SMC1B, LOC100506634, FLVCR1-DT, SNORA50A, NFS1, SPARCL1, KLLN, CEACAM1, PCMTD2, PDHA1, MIR9-3HG, ULK3, RAB3D, STK4-DT, SNHG11, ZNF490, TMEM68, ACOT8,
VESTAR, CCDC159, LOC145837, ZNF850, CHMP2A, SH2D3C, ANKRD24, PPFIA3, TPI1P2, INE2, TCEANC, ZNF211, BRME1, FGGY, PTENP1, CATSPER2P1, USP27X, KLHL10, SERF2, SNAI3-AS1, ZNF726, DPY30, SS18L1, LOC100134368, USP27X-DT,
RPS11, COMMD4, PNRC2, TOB1-AS1, ERGIC3, SELENOF, OFD1, PLCXD1, TIGD4, UXT, RASL11B, TOP1, CHRD, ZNF708, NCBP2, FER1L5, TSTD1, FDXR, PIGP, RTF2, PDP2, GDF9, NFE2, COX7A2L, MYL5,
RPN2, AHCY, ZNF396, CSK, MST1, TBCK, M1AP, MAMSTR, C20orf204, HEATR5B, ZNF17, HCST, RCN2, LYRM9, SH2B2, ZNF774, TMTC4, UXT-AS1, MPND, MOSPD3, NDUFA7, PPP1R3D, ELAPOR2, CPLANE2, HDAC11,
NDUFA6-DT, TAF1L, PSTPIP2, MEF2A, ANKRD65, ZNF324B, PCOLCE, MAGIX, DTNB, RALY, SPDYE3, GNRHR, OCIAD1, FAM47E, ATP6V1C2, LINC01431, LOC100289495, WBP1, SEPHS2, LOC100289361, CCNG2, RPRD1B, LGALSL, SPG21, SCAMP2,
ATP5F1E, ZNF329, MPI, NAPA, SAP18, C19orf73, TIMM17B, TRAPPC2, ASB7, MGAT4A, PMEL, ATP5ME, LOC100130705, TMEM254-AS1, CHKB-DT, MAN2A2, USO1, MAGEF1, MIR1282, SNORA31, NOS3, AMZ2P1, F8, BBS2, H2BC8,
DNAJC25-GNG10, COX18, HAGH, TAB3, NDUFV2, PCYOX1L, PHYH, PET100, LOH12CR2, GM2A, MEI1, ALG6, ITGB8, CBFA2T2, SRP14, SLC4A8, SSX2IP, RAB3A, RUNDC3A, SLC50A1, GSS, CLCC1, RAB11A, CYP2U1, LOC653712,
LOC100507306, LAMTOR3, SIDT1, BLOC1S3, KCNIP4, SLC5A4, PPFIBP2, GPKOW, PDIA6, LIN7B, TMBIM4, RAE1, AP3S2, LOC100130746, GTF2H5, DPM1, KCP, SPG11, SERF2-C15ORF63, RPL13AP5, BTG2, PTP4A1, LOC100507501, DCP1B, MAP3K12,
FPGT-TNNI3K, GPR19, MIR616, CTBP1-DT, HSPA6, ADA, ARF1, BCLAF3, EIF3J-DT, C20orf144, CYP3A7, TM2D3, ABHD1, STMP1, PRELID3B, TM9SF4, LAMTOR5, ZFP62, THAP6, C18orf32, NAGA, WNK4, SLC30A9, SKIC8, SLC49A3,
LOC441124, ZNF430, DDOST, NDUFB11, MUC1, PAXIP1-DT, LNX2, CFAP221, ZNF766, MEGF11, SELENOS, AASDH, ZNF397, QDPR, GK5, TMC4, CEPT1, IGIP, EMC4, ARPIN-AP3S2, ZNF506, FUNDC1, HM13, CHMP4B, TIGD3,
NAPG, ZNF425, MED28, CASP9, NDUFAB1, RHBDL1, CDKN2D, ZNF814, PPM1L, SERPINI1, MINDY2, TMEM129, CMA1, C15orf61, MOAP1, NDFIP1, SLC4A9, IL16, COPG2, SNAPC5, RAB11FIP4, MORN1, VMO1, SPATA7, TSR2,
NENF, FAAHP1, RNF141, LPCAT3, OMA1, FAM167B, GABPB1-IT1, SHC4, DBT, LOC100291105, CDNF, PPP4R1L, LRRC28, CYSTM1, ZNF543, SNORD59B, SREBF1, MIR4639, CXorf38, LONRF1, ERP29, ITGA9, MDH1B, ANKRA2, ATP6V0E2,
PTPN7, EMC10, FRY, PPCDC, PCAT6, LOC100652972, RIBC1, NBPF3, ACRBP, AVIL, RBM38, DLG2, RAVER2, TMEM135, HERC2P10, TRAPPC2L, LINC00852, ZFAS1, ADGRG2, TARS2, MYLIP, UBA1, GEMIN8, STX16, CRYL1,
FAN1, RPSA2, DCAF13P3, DIS3L, BSN, CA11, GNPDA1, CELSR2, TPT1, EMILIN1, SNX22, RASGRP4, C12orf76, METTL18, WAS, ELL3, ZBED8, RSPH1, ATP6V1F, BLOC1S1, DNAH12, NR4A1, SLC35A2, ZSWIM3, ZNF446,
CPNE1, TMEM8B, ADD3-AS1, SLC38A5, ACP1, CLUL1, MAN1C1, EIF1B-AS1, RALGAPB, FOXO1, PEDS1-UBE2V1, MYO1H, HSD17B10, P3H4, PNKP, RAB9A, ZDHHC23, TSPYL2, GTF2IRD2P1, MIR4750, TMEM88, SIKE1, DLEU2L, TMEM254, GIPR,
ATP6AP2, TBC1D17, KMT5C, ADD3, ANKRD53, RTCA-AS1, CCDC121, ATP6V1H, PECR, PARP16, LCLAT1, OPRL1, SLC60A1, GARIN5A, TRPT1, PIGA, CETN3, ESCO1, DQX1, P2RX4, RIPOR3, SLC16A13, INO80B-WBP1, KATNBL1P6, LOC256880,
PCGF3, IL17D, C1QL3, SYF2, LOC283335, SYN1, DLEC1, TMEM167A, BCDIN3D, GTF2B, APOO, ZNF671, ZNF419, KLHDC2, RNASEH1-DT, DNAJC27, MYO6, ARPP19, C1orf198, PURA, NELFCD, MIR573, BCDIN3D-AS1, SLC35D1, ZNF132,
VAPB, GSDMA, ZNF85, ANP32A, PEX7, TERT, SYP, LOC728024, EFCAB7, ADAM1A, CELF3, KHNYN, FIBP, HNRNPLL, AGGF1, USP50, NDUFA2, ARIH1, SNHG8, MIR4742, EIF4EBP2, ATP1A1-AS1, DNAAF3, FAM156A, PRKAG1,
TRAF3IP3, UBL7, EML2, SEPSECS, PMS2P1, NT5C1B-RDH14, PGM2, PHF20, FZD1, BICDL1, ZXDA, SNN, LARP1B, BLOC1S1-RDH5, EID1, GSTZ1, IPO5P1, CIAO2A, UBE2V1, TSNAX, UQCC1, AGBL5, TMEM150A, CHP1, HINT3,
LOC728613, CPT2, MIPEPP3, SNORA24, ISOC1, ADCY4, PPIB, ATP7B, FUT2, FAM120A2P, SELENOP, PARK7, CD22, CDON, RPS5, KREMEN2, FAM78A, RAPGEF5, HMGCL, VPS33B, ARV1, ATOSA, ADGRV1, PRDM12, EIF2S3,
FOXP3, RRAGB, LMBRD1, MRPL20, ZNF564, DGUOK, RAB6B, SLC66A3, VMA22, NPTN, ENOPH1, HADHB, ATP1A1, SERINC3, LOC100130093, WDR5B, SPRY1, LINS1, FH, IFI6, GXYLT1, USP18, TCFL5, SRSF8, GID8,
DLEU2, RMC1, CFL1P1, NR3C2, LAMTOR2, GNAS, LOC390806, CAMK2B, GATAD1, DNAJC19, AIMP1, CBY3, ECT2L, WDTC1, PEX1, ZNF837, RDH14, LOC285074, PARD6B, ITCH, PEX11G, LOC389765, PIM3, SERPINE3, NRXN2,
BBOF1, ACAP1, MIR4751, SLC16A8, ISG20, ALDH6A1, SIMC1, AMZ2, ZNF581

Set: LXF-289
